Organism: Homo sapiens
Source: Harmonizome dataset GO Biological Process Annotations 2025
Set type: biological process
Association: gene-biological process associations from curated gene annotations
Measurement: association by literature curation

Genes (51):
- XBP1 (X-box binding protein 1)
- ZBTB16 (zinc finger and BTB domain containing 16)
- ZBTB7B (zinc finger and BTB domain containing 7B)
- ADIRF (adipogenesis regulatory factor)
- PPARG (peroxisome proliferator activated receptor gamma)
- PTGS2 (prostaglandin-endoperoxide synthase 2)
- BMP2 (bone morphogenetic protein 2)
- CREBL2 (cAMP responsive element binding protein like 2)
- SIX1 (SIX homeobox 1)
- PPARD (peroxisome proliferator activated receptor delta)
- NAPEPLD (N-acyl phosphatidylethanolamine phospholipase D)
- TMEM64 (transmembrane protein 64)
- INS (insulin)
- SYAP1 (synapse associated protein 1)
- METRNL (meteorin like, glial cell differentiation regulator)
- BMP7 (bone morphogenetic protein 7)
- LRP5 (LDL receptor related protein 5)
- ZFP36 (ZFP36 zinc finger CCCH-type)
- NOCT (nocturnin)
- WDFY2 (WD repeat and FYVE domain containing 2)
- SIRT6 (sirtuin 6)
- ZC3H12A (zinc finger CCCH-type containing 12A)
- ZFP36L1 (ZFP36 like 1 zinc finger CCCH-type)
- ID2 (inhibitor of DNA binding 2)
- SULT1E1 (sulfotransferase family 1E member 1)
- FNDC5 (fibronectin type III domain containing 5)
- GDF3 (growth differentiation factor 3)
- CARM1 (coactivator associated arginine methyltransferase 1)
- CMKLR1 (chemerin chemokine-like receptor 1)
- AKT1 (AKT serine/threonine kinase 1)
- VSTM2A (V-set and transmembrane domain containing 2A)
- CEBPB (CCAAT enhancer binding protein beta)
- SFRP1 (secreted frizzled related protein 1)
- CREB1 (cAMP responsive element binding protein 1)
- TRPM4 (transient receptor potential cation channel subfamily M member 4)
- RARRES2 (retinoic acid receptor responder 2)
- CHEK2 (checkpoint kinase 2)
- ADIG (adipogenin)
- HNRNPU (heterogeneous nuclear ribonucleoprotein U)
- ASXL2 (ASXL transcriptional regulator 2)
- SOX13 (SRY-box transcription factor 13)
- MEDAG (mesenteric estrogen dependent adipogenesis)
- SFRP2 (secreted frizzled related protein 2)
- LMO3 (LIM domain only 3)
- TFE3 (transcription factor binding to IGHM enhancer 3)
- AAMDC (adipogenesis associated Mth938 domain containing)
- LONP1 (lon peptidase 1, mitochondrial)
- ZNF385A (zinc finger protein 385A)
- LPL (lipoprotein lipase)
- FRZB (frizzled related protein)
- RREB1 (ras responsive element binding protein 1)

Gene set: positive regulation of fat cell differentiation
Any process that activates or increases the frequency, rate or extent of adipocyte differentiation. (Gene Ontology, GO_0045600)
Link: http://amigo.geneontology.org/amigo/term/GO:0045600
